MP:0002828 abnormal renal glomerular capsule morphology
Mus musculus, Enrichr library MGI Mammalian Phenotype 2017

Set type: genes associated with a phenotype

Genes (12):
C1galt1 Glis2 Gne Golm1 Inpp5e Lamc1 Mas1 Mks1 Nphp3 Nphs2 Rrm2b Syk
